# PMC8630779-NIHMS1757901-supplement-6.xlsx-enhancer 1MB SV-expr UP-Gene Id

Organism: Homo sapiens
Source: Enrichr library Rummagene signatures
Set type: gene sets mined from supplementary tables of open-access papers
Resource: https://rummagene.com/

Labelled up (132):
OPRL1, OR5A1, ZNF841, FAM171A2, SKIC8, TPH2, CTXN3, PRR23B, FZD9, MAGEB5, UTP23, TOP2A, INTS4, KIF2B, KCTD21, PSMD3, CELA3A, MAGEA11, ACCSL, GRIK5, PRR23C, RNF139, PATE3, SPEM2, RPL19,
SAXO6, UTP20, LUZP1, TRIM49B, HDX, LUZP2, OR6C75, TRIM64C, ZNF267, WNT9B, CABCOCO1, TRIM49, GRB7, GDPD4, FANCB, LRFN5, TRIM43B, PLEKHG2, PRR23A, MOGAT1, ZNF836, MAGEA9, OR6C3, IRX6, TRIM64B,
CTDP1, NUDT11, MAGEA9B, KRTAP13-2, MAGEA8, TRIM77, LHFPL4, HROB, GABRP, OR4D6, OR13F1, TEX47, MRPL2, FOXJ1, LSM1, SMARCD2, TRIM43, TRIM51G, PRKACB, CELA3B, KCNMB4, CCNE1, MAGEA6, KRT33A, OR5K2,
IGF2, RBPJL, ROPN1, FTSJ3, TRIM51, ANKRD33, RSPO3, OR5K1, BARX2, ERLIN2, IRS4, OR4D10, ROPN1B, CNOT2, PRTN3, DLX4, TBC1D15, MTBP, GPR55, MCOLN2, OR2AP1, TRIM49D2, SYCN, TRIM49D1, PPARGC1B,
LEMD3, KRT24, OR9K2, NUP107, TAMALIN, SIRT4, MAGEA10, ST8SIA5, OSM, ARHGAP36, CDK12, MAGEA3, SPATA16, GABRA6, TRIM64, TRIM49C, CLDN17, NKAPL, HAND1, NUDT10, STX16, NTSR1, INS, LAMA5, STARD3,
CCT2, OR9Q2, GUCY2D, SCRT2, KRTAP13-4, MAGEA4, ACR

Study: PMC8630779
